amphotericin b
Homo sapiens, DSigDB

Evidence: approved drug, ChEMBL activity

Targets (6):
- CYP1A2 (cytochrome P450 family 1 subfamily A member 2)
- CYP2C9 (cytochrome P450 family 2 subfamily C member 9)
- CYP2D6 (cytochrome P450 family 2 subfamily D member 6 (gene/pseudogene))
- CYP3A4 (cytochrome P450 family 3 subfamily A member 4)
- HSD17B10 (hydroxysteroid 17-beta dehydrogenase 10): Potency 31622.8 nM
- TNF (tumor necrosis factor): Potency 42163.2 nM
